DORSOMORPHIN
Homo sapiens, Probes & Drugs

Targets (26):
- ACVR1 (activin A receptor type 1): biochemical pActivity 7.17
- ACVR1B (activin A receptor type 1B): biochemical pActivity 4.59
- ACVRL1 (activin A receptor like type 1): biochemical pActivity 6.97
- BMP4 (bone morphogenetic protein 4): biochemical pActivity 6.37
- BMPR1A (bone morphogenetic protein receptor type 1A): biochemical pActivity 7.02
- BMPR1B (bone morphogenetic protein receptor type 1B): biochemical pActivity 6.63
- BMPR2 (bone morphogenetic protein receptor type 2): biochemical pActivity 7.13
- EIF2AK2 (eukaryotic translation initiation factor 2 alpha kinase 2): biochemical pActivity 4.8
- EPHA2 (EPH receptor A2): inhibitor; biochemical pActivity 7.96
- FLT1 (fms related receptor tyrosine kinase 1): inhibitor; biochemical pActivity 7.96
- FLT3 (fms related receptor tyrosine kinase 3): inhibitor; biochemical pActivity 9.0
- KDR (kinase insert domain receptor): inhibitor; biochemical pActivity 8.4
- LCK (LCK proto-oncogene, Src family tyrosine kinase): inhibitor; biochemical pActivity 7.8
- MKNK1 (MAPK interacting serine/threonine kinase 1): inhibitor; biochemical pActivity 7.96
- PRKAA1 (protein kinase AMP-activated catalytic subunit alpha 1): biochemical pActivity 7.02
- PRKAA2 (protein kinase AMP-activated catalytic subunit alpha 2): biochemical pActivity 6.96
- PRKAB1 (protein kinase AMP-activated non-catalytic subunit beta 1): biochemical pActivity 7.02
- PRKAB2 (protein kinase AMP-activated non-catalytic subunit beta 2): biochemical pActivity 7.02
- PRKAG1 (protein kinase AMP-activated non-catalytic subunit gamma 1): biochemical pActivity 7.02
- PRKAG2 (protein kinase AMP-activated non-catalytic subunit gamma 2): biochemical pActivity 7.02
- PRKAG3 (protein kinase AMP-activated non-catalytic subunit gamma 3): biochemical pActivity 7.02
- RPS6KA1 (ribosomal protein S6 kinase A1): inhibitor; biochemical pActivity 6.68
- SRC (SRC proto-oncogene, non-receptor tyrosine kinase): inhibitor; biochemical pActivity 8.7
- TGFBR1 (transforming growth factor beta receptor 1): biochemical pActivity 4.97
- TGFBR2 (transforming growth factor beta receptor 2): biochemical pActivity 6.99
- YES1 (YES proto-oncogene 1, Src family tyrosine kinase): biochemical pActivity 7.12
